18849563-Table5
Homo sapiens, Harmonizome dataset GeneSigDB Published Gene Signatures

Study: PMID:18849563
Link: http://genesigdb.org/genesigdb/signaturedetail.jsp?signatureId=18849563-Table5
Set type: PubMedID
Association: gene-PubMedID associations by PubMedID of publication reporting gene signature
Measurement: association by data aggregation

Genes (13):
ZNF207, KLF8, PHACTR2, SERPINB9, CYYR1, CIRBP, KIT, C1QTNF7, KITLG, CTSK, HPGD, RUNX1T1, HIF3A
